# Penoscrotal Transposition

Organism: Rattus norvegicus
Source: Rat Genome Database disease ontology annotations
Evidence codes: ISO sequence orthology

Genes annotated directly (1):
- Mid1 (midline 1): ISO from ClinVar PMID:25741868

Identifier: DOID:9007764
Synonyms: Congenital transposition of the penis; Prepenile scrotum
Parent terms: is a urethral disease; is a Multiple Abnormalities
